GO term: one-carbon metabolic process
Species: Mus musculus
Database: Gene Ontology annotations
Description: The chemical reactions and pathways involving the transfer of one-carbon units in various oxidation states.
Identifier: GO:0006730
Synonyms: one carbon metabolic process; one carbon metabolism; one-carbon metabolism; one-carbon transfer metabolic process; one-carbon transfer metabolism
Parent terms: is a small molecule metabolic process
Child terms with annotated genes: tetrahydrofolate interconversion (15)
Aspect: biological process
Evidence codes: IBA biological aspect of ancestor; IC inferred by curator; IEA electronic annotation; IMP mutant phenotype; ISO sequence orthology; ISS sequence or structural similarity

Genes annotated directly (8):
- Shmt1 (serine hydroxymethyltransferase 1 (soluble)): involved in, IC PMID:19513116; IEA; ISO
- Mthfd1l (methylenetetrahydrofolate dehydrogenase (NADP+ dependent) 1-like): involved in, IEA
- Gnmt (glycine N-methyltransferase): acts upstream of or within, IMP PMID:17937387 | involved in, IBA
- Shmt2 (serine hydroxymethyltransferase 2 (mitochondrial)): involved in, ISS; IEA; ISO
- Sfxn1 (sideroflexin 1): acts upstream of, ISS; ISO
- Aldh1l2 (aldehyde dehydrogenase 1 family, member L2): involved in, IEA
- Sfxn3 (sideroflexin 3): acts upstream of, ISS; ISO
- Aldh1l1 (aldehyde dehydrogenase 1 family, member L1): involved in, IEA

Further genes annotated to more specific terms (11):
Mthfr, Mthfd2l, Dhfr, Ftcd, Mthfsl, Tyms, Sardh, Mthfd2, Mthfd1, Mthfs, Dmgdh
